Disease: head and neck squamous cell carcinoma
Species: Mus musculus
Database: Alliance of Genome Resources disease annotations
Description: A head and neck carcinoma that has material basis in squamous cells that line the moist, mucosal surfaces inside the head and neck.
Identifier: DOID:5520
Synonyms: carcinoma of the head and neck; HNSCC; SQUAMOUS CELL CARCINOMA, HEAD AND NECK, SOMATIC; squamous cell carcinoma of the head and neck; squamous cell carcinomas of head and neck; TNFRSF10B-related condition
Parent terms: is a head and neck carcinoma; is a squamous cell carcinoma
Child terms with annotated genes: tongue squamous cell carcinoma (43)
Evidence codes: IEA electronic annotation

Associated genes (38):
- Cttn (cortactin): implicated via orthology, IEA based on CTTN (Hsa)
- Cyp2d22 (cytochrome P450, family 2, subfamily d, polypeptide 22): implicated via orthology, IEA based on CYP2D6 (Hsa)
- Cyp2d26 (cytochrome P450, family 2, subfamily d, polypeptide 26): implicated via orthology, IEA based on CYP2D6 (Hsa)
- Cyp2c50 (cytochrome P450, family 2, subfamily c, polypeptide 50): implicated via orthology, IEA based on CYP2C19 (Hsa), CYP2C9 (Hsa)
- Stat3 (signal transducer and activator of transcription 3): implicated via orthology, IEA based on STAT3 (Hsa)
- Tnfrsf10b (tumor necrosis factor receptor superfamily, member 10b): implicated via orthology, IEA based on TNFRSF10A (Hsa), TNFRSF10B (Hsa)
- Cyp2d11 (cytochrome P450, family 2, subfamily d, polypeptide 11): implicated via orthology, IEA based on CYP2D6 (Hsa)
- Cyp2c29 (cytochrome P450, family 2, subfamily c, polypeptide 29): implicated via orthology, IEA based on CYP2C19 (Hsa), CYP2C9 (Hsa)
- Dnmt3b (DNA methyltransferase 3B): implicated via orthology, IEA based on DNMT3B (Hsa)
- Ing1 (inhibitor of growth family, member 1): implicated via orthology, IEA based on ING1 (Hsa)
- Cyp2c37 (cytochrome P450, family 2. subfamily c, polypeptide 37): implicated via orthology, IEA based on CYP2C19 (Hsa), CYP2C9 (Hsa)
- Spink5 (serine peptidase inhibitor, Kazal type 5): marker via orthology, IEA based on SPINK5 (Hsa)
- Mir494 (microRNA 494): implicated via orthology, IEA based on MIR494 (Hsa)
- Erbb2 (erb-b2 receptor tyrosine kinase 2): marker via orthology, IEA based on ERBB2 (Hsa)
- Cyp2c39 (cytochrome P450, family 2, subfamily c, polypeptide 39): implicated via orthology, IEA based on CYP2C19 (Hsa), CYP2C9 (Hsa)
- Acod1 (aconitate decarboxylase 1): marker via orthology, IEA based on ACOD1 (Hsa)
- Fgfr4 (fibroblast growth factor receptor 4): implicated via orthology, IEA based on FGFR4 (Hsa)
- Cyp2d9 (cytochrome P450, family 2, subfamily d, polypeptide 9): implicated via orthology, IEA based on CYP2D6 (Hsa)
- Ptpn13 (protein tyrosine phosphatase, non-receptor type 13): implicated via orthology, IEA based on PTPN13 (Hsa)
- Cyp2d12 (cytochrome P450, family 2, subfamily d, polypeptide 12): implicated via orthology, IEA based on CYP2D6 (Hsa)
- Cdkn2b (cyclin dependent kinase inhibitor 2B): implicated via orthology, IEA based on CDKN2A (Hsa)
- Cdc73 (cell division cycle 73, Paf1/RNA polymerase II complex component): marker via orthology, IEA based on CDC73 (Hsa)
- Erbb4 (erb-b2 receptor tyrosine kinase 4): marker via orthology, IEA based on ERBB4 (Hsa)
- Cyp2d40 (cytochrome P450, family 2, subfamily d, polypeptide 40): implicated via orthology, IEA based on CYP2D6 (Hsa)
- Junb (jun B proto-oncogene, AP-1 transcription factor subunit): implicated via orthology, IEA based on JUNB (Hsa)
- Wrap53 (WD repeat containing, antisense to Trp53): marker via orthology, IEA based on WRAP53 (Hsa)
- Cyp2d34 (cytochrome P450, family 2, subfamily d, polypeptide 34): implicated via orthology, IEA based on CYP2D6 (Hsa)
- Fancb (Fanconi anemia, complementation group B): implicated via orthology, IEA based on FANCB (Hsa)
- Cdkn2a (cyclin dependent kinase inhibitor 2A): implicated via orthology, IEA based on CDKN2A (Hsa)
- Mir155 (microRNA 155): marker via orthology, IEA based on MIR155 (Hsa)
- Serpine1 (serine (or cysteine) peptidase inhibitor, clade E, member 1): marker via orthology, IEA based on SERPINE1 (Hsa)
- Cyp2d10 (cytochrome P450, family 2, subfamily d, polypeptide 10): implicated via orthology, IEA based on CYP2D6 (Hsa)
- Xpc (xeroderma pigmentosum, complementation group C): implicated via orthology, IEA based on XPC (Hsa)
- Ccnd1 (cyclin D1): implicated via orthology, IEA based on CCND1 (Hsa)
- Cyp2c38 (cytochrome P450, family 2, subfamily c, polypeptide 38): implicated via orthology, IEA based on CYP2C19 (Hsa), CYP2C9 (Hsa)
- Ogg1 (8-oxoguanine DNA-glycosylase 1): marker via orthology, IEA based on OGG1 (Hsa) | implicated via orthology, IEA based on OGG1 (Hsa)
- Il2 (interleukin 2): implicated via orthology, IEA based on IL2 (Hsa)
- Ddr2 (discoidin domain receptor family, member 2): marker via orthology, IEA based on DDR2 (Hsa)

Further genes annotated to more specific terms (38):
- Fancf (Fanconi anemia, complementation group F)
- Fancl (Fanconi anemia, complementation group L)
- Erbb3 (erb-b2 receptor tyrosine kinase 3)
- Bcl2 (B cell leukemia/lymphoma 2)
- Slc7a5 (solute carrier family 7 (cationic amino acid transporter, y+ system), member 5)
- Cdkn1a (cyclin dependent kinase inhibitor 1A)
- Il10 (interleukin 10)
- Fosl1 (fos-like antigen 1)
- Sox2 (SRY (sex determining region Y)-box 2)
- Jak3 (Janus kinase 3)
- Fubp1 (far upstream element (FUSE) binding protein 1)
- Fancc (Fanconi anemia, complementation group C)
- Fancg (Fanconi anemia, complementation group G)
- Fancm (Fanconi anemia, complementation group M)
- Gja1 (gap junction protein, alpha 1)
- Cav2 (caveolin 2)
- Birc2 (baculoviral IAP repeat-containing 2)
- Brinp3 (bone morphogenetic protein/retinoic acid inducible neural specific 3)
- Trp53 (transformation related protein 53)
- Met (met proto-oncogene, receptor tyrosine kinase)
- Mtus1 (mitochondrial tumor suppressor 1)
- Map2k4 (mitogen-activated protein kinase kinase 4)
- Jund (jun D proto-oncogene, AP-1 transcription factor subunit)
- Fanci (Fanconi anemia, complementation group I)
- Jun (Jun proto-oncogene, AP-1 transcription factor subunit)
- Adipoq (adiponectin, C1Q and collagen domain containing)
- Mmp9 (matrix metallopeptidase 9)
- Fosb (Fos B proto-oncogene, AP-1 transcription factor subunit)
- Fosl2 (fos-like antigen 2)
- Il1rl1 (interleukin 1 receptor-like 1)
- Hgf (hepatocyte growth factor)
- Slc1a5 (solute carrier family 1 (neutral amino acid transporter), member 5)
- Ifng (interferon gamma)
- Il33 (interleukin 33)
- Slc7a11 (solute carrier family 7 (cationic amino acid transporter, y+ system), member 11)
- Slc3a2 (solute carrier family 3 (activators of dibasic and neutral amino acid transport), member 2)
- Fos (Fos proto-oncogene, AP-1 transcription factor subunit)
- Ada (adenosine deaminase)
